negative regulation of cellular metabolic process
Homo sapiens, miEAA, miRPathDB GO Biological process mature

microRNAs (267):
hsa-let-7a-3p hsa-let-7a-5p hsa-let-7b-3p hsa-let-7b-5p hsa-let-7c-3p hsa-let-7c-5p hsa-let-7f-1-3p hsa-let-7f-2-3p hsa-let-7g-3p hsa-miR-1-3p hsa-miR-100-5p hsa-miR-101-3p hsa-miR-103a-3p hsa-miR-106a-5p hsa-miR-106b-5p hsa-miR-107 hsa-miR-10b-5p hsa-miR-1181 hsa-miR-1207-5p hsa-miR-1229-3p hsa-miR-1233-5p hsa-miR-124-3p hsa-miR-125a-5p hsa-miR-125b-5p hsa-miR-126-3p
hsa-miR-1277-5p hsa-miR-128-1-5p hsa-miR-128-2-5p hsa-miR-128-3p hsa-miR-130a-3p hsa-miR-130b-3p hsa-miR-1321 hsa-miR-133b hsa-miR-1343-5p hsa-miR-135a-5p hsa-miR-135b-5p hsa-miR-138-5p hsa-miR-140-5p hsa-miR-141-3p hsa-miR-142-3p hsa-miR-144-3p hsa-miR-145-5p hsa-miR-146a-5p hsa-miR-148a-3p hsa-miR-149-5p hsa-miR-152-3p hsa-miR-153-3p hsa-miR-155-3p hsa-miR-155-5p hsa-miR-15a-5p
hsa-miR-15b-5p hsa-miR-16-5p hsa-miR-17-3p hsa-miR-17-5p hsa-miR-181a-5p hsa-miR-181b-5p hsa-miR-181c-5p hsa-miR-181d-5p hsa-miR-182-5p hsa-miR-183-5p hsa-miR-184 hsa-miR-185-3p hsa-miR-185-5p hsa-miR-186-5p hsa-miR-18a-5p hsa-miR-190a-3p hsa-miR-191-5p hsa-miR-193b-3p hsa-miR-194-5p hsa-miR-195-3p hsa-miR-195-5p hsa-miR-196a-5p hsa-miR-196b-3p hsa-miR-196b-5p hsa-miR-198
hsa-miR-199a-3p hsa-miR-199a-5p hsa-miR-19a-3p hsa-miR-19b-3p hsa-miR-200a-3p hsa-miR-200b-3p hsa-miR-200c-3p hsa-miR-203a-3p hsa-miR-203a-5p hsa-miR-204-5p hsa-miR-205-5p hsa-miR-206 hsa-miR-20a-5p hsa-miR-20b-5p hsa-miR-21-5p hsa-miR-210-3p hsa-miR-2110 hsa-miR-214-3p hsa-miR-218-5p hsa-miR-22-3p hsa-miR-221-3p hsa-miR-222-3p hsa-miR-223-3p hsa-miR-2277-5p hsa-miR-23a-3p
hsa-miR-23b-3p hsa-miR-25-3p hsa-miR-26a-5p hsa-miR-27a-3p hsa-miR-27a-5p hsa-miR-27b-3p hsa-miR-29a-3p hsa-miR-29b-3p hsa-miR-29c-3p hsa-miR-300 hsa-miR-301a-3p hsa-miR-301b-3p hsa-miR-302b-5p hsa-miR-302d-5p hsa-miR-30a-3p hsa-miR-30a-5p hsa-miR-30b-5p hsa-miR-30c-5p hsa-miR-30d-5p hsa-miR-31-5p hsa-miR-3150a-3p hsa-miR-3175 hsa-miR-32-5p hsa-miR-320b hsa-miR-320c
hsa-miR-324-3p hsa-miR-328-3p hsa-miR-328-5p hsa-miR-331-3p hsa-miR-339-3p hsa-miR-33a-5p hsa-miR-33b-5p hsa-miR-340-5p hsa-miR-342-5p hsa-miR-34a-3p hsa-miR-34a-5p hsa-miR-34b-5p hsa-miR-34c-3p hsa-miR-34c-5p hsa-miR-3616-3p hsa-miR-3659 hsa-miR-3666 hsa-miR-3678-3p hsa-miR-3680-3p hsa-miR-3686 hsa-miR-374a-5p hsa-miR-376c-3p hsa-miR-378a-3p hsa-miR-381-3p hsa-miR-3939
hsa-miR-3973 hsa-miR-410-3p hsa-miR-421 hsa-miR-422a hsa-miR-423-5p hsa-miR-424-5p hsa-miR-425-3p hsa-miR-4260 hsa-miR-4278 hsa-miR-429 hsa-miR-4295 hsa-miR-4423-3p hsa-miR-4450 hsa-miR-4467 hsa-miR-449a hsa-miR-450a-2-3p hsa-miR-450b-5p hsa-miR-451a hsa-miR-454-3p hsa-miR-4667-5p hsa-miR-4678 hsa-miR-4700-5p hsa-miR-4716-3p hsa-miR-4720-3p hsa-miR-4723-5p
hsa-miR-4739 hsa-miR-4756-5p hsa-miR-4763-3p hsa-miR-4791 hsa-miR-4804-3p hsa-miR-484 hsa-miR-486-3p hsa-miR-488-5p hsa-miR-491-5p hsa-miR-494-3p hsa-miR-495-3p hsa-miR-497-5p hsa-miR-5011-5p hsa-miR-503-5p hsa-miR-505-3p hsa-miR-505-5p hsa-miR-507 hsa-miR-518c-3p hsa-miR-519a-3p hsa-miR-519c-3p hsa-miR-519d-3p hsa-miR-524-5p hsa-miR-543 hsa-miR-548ac hsa-miR-548at-3p
hsa-miR-548ay-3p hsa-miR-548az-5p hsa-miR-548bb-3p hsa-miR-548d-3p hsa-miR-548e-5p hsa-miR-548h-3p hsa-miR-548t-5p hsa-miR-548z hsa-miR-557 hsa-miR-5572 hsa-miR-5681a hsa-miR-5681b hsa-miR-5682 hsa-miR-5688 hsa-miR-582-5p hsa-miR-590-5p hsa-miR-605-3p hsa-miR-6076 hsa-miR-6126 hsa-miR-615-3p hsa-miR-618 hsa-miR-625-3p hsa-miR-625-5p hsa-miR-630 hsa-miR-646
hsa-miR-6512-5p hsa-miR-656-3p hsa-miR-663a hsa-miR-6716-3p hsa-miR-6731-5p hsa-miR-6732-5p hsa-miR-6755-3p hsa-miR-6756-5p hsa-miR-6763-5p hsa-miR-6766-5p hsa-miR-6789-5p hsa-miR-6794-5p hsa-miR-6795-5p hsa-miR-6797-3p hsa-miR-6800-5p hsa-miR-6805-5p hsa-miR-6814-3p hsa-miR-6820-5p hsa-miR-6824-5p hsa-miR-6825-5p hsa-miR-6838-5p hsa-miR-6870-5p hsa-miR-6872-5p hsa-miR-6885-5p hsa-miR-6887-5p
hsa-miR-744-5p hsa-miR-7844-5p hsa-miR-8085 hsa-miR-8089 hsa-miR-877-5p hsa-miR-9-3p hsa-miR-9-5p hsa-miR-92a-1-5p hsa-miR-92a-2-5p hsa-miR-92a-3p hsa-miR-92b-3p hsa-miR-93-5p hsa-miR-935 hsa-miR-95-5p hsa-miR-96-5p hsa-miR-98-3p hsa-miR-99a-5p
